Organism: Homo sapiens
Source: Enrichr library CellMarker Augmented 2021
Set type: marker genes of a cell type
Resource: http://biocc.hrbmu.edu.cn/CellMarker/

Genes (100):
TRAC, ACAP1, CD247, LCP2, CD244, CYTH4, GZMA, NLRC3, ITK, LAX1, ITGAL, GIMAP2, GIMAP4, GBP5, GPR171, ZNF831, NKG7, ARHGAP15, CD96, CD2, GPR65, CD3G, GPR174, PIK3CG, SELL,
UBASH3A, PTPN7, GVINP1, GNLY, PARVG, IL10RA, TRAT1, CCL5, ARHGAP25, SASH3, GZMH, GZMB, IL2RA, CD3E, RASAL3, TAGAP, IL12RB1, TIGIT, SIRPG, GIMAP7, SCML4, CD84, CD53, THEMIS, TRAF3IP3,
BIN2, CD52, TNFSF8, DOK2, PSTPIP1, RHOH, MYO1G, NCKAP1L, GPR18, P2RY10, CD28, IL2RG, CD48, CYTIP, CD5, IL16, PYHIN1, GIMAP5, SNX20, RCSD1, TBX21, SLA, GIMAP1, SLAMF1, LTB,
IKZF1, CST7, SLA2, C16orf54, CTSW, EVI2B, KLHL6, TRBC1, JAML, SLAMF6, CD40LG, ARHGAP9, CD3D, LY9, KLRB1, ARHGAP30, CLEC2D, CD38, PTPRC, PRF1, SH2D1A, CD6, GIMAP6, ICOS, GMFG

Gene set: Plasmablast:Blood
